GO term: ventricular compact myocardium morphogenesis
Species: Sus scrofa
Database: Gene Ontology annotations
Description: The process in which the anatomical structures of the compact cardiac ventricle muscle are generated and organized.
Identifier: GO:0003223
Parent terms: is a ventricular cardiac muscle tissue morphogenesis
Aspect: biological process
Evidence codes: IEA electronic annotation; ISS sequence or structural similarity

Genes annotated directly (4):
- DSP (desmoplakin): involved in, IEA
- TGFBR1 (transforming growth factor beta receptor 1): involved in, IEA
- POU4F1 (POU class 4 homeobox 1): involved in, IEA
- LRP2 (LDL receptor related protein 2): involved in, IEA; ISS
